microRNA set: Cardiomyopathy
Species: Homo sapiens
Database: miEAA, MNDR precursor

microRNAs (139):
hsa-let-7a-1, hsa-let-7a-2, hsa-let-7a-3, hsa-let-7b, hsa-let-7c, hsa-let-7f-1, hsa-let-7f-2, hsa-mir-1-1, hsa-mir-1-2, hsa-mir-101-1, hsa-mir-101-2, hsa-mir-103a-1, hsa-mir-103a-2, hsa-mir-103b-1, hsa-mir-103b-2, hsa-mir-105-1, hsa-mir-105-2, hsa-mir-1233-1, hsa-mir-1233-2, hsa-mir-124-1, hsa-mir-124-2, hsa-mir-124-3, hsa-mir-125b-1, hsa-mir-125b-2, hsa-mir-128-1,
hsa-mir-128-2, hsa-mir-1285-1, hsa-mir-1285-2, hsa-mir-129-1, hsa-mir-129-2, hsa-mir-1302-1, hsa-mir-1302-2, hsa-mir-1302-3, hsa-mir-1302-4, hsa-mir-1302-5, hsa-mir-1302-6, hsa-mir-1302-7, hsa-mir-1302-8, hsa-mir-133a-1, hsa-mir-133a-2, hsa-mir-135a-1, hsa-mir-135a-2, hsa-mir-138-1, hsa-mir-138-2, hsa-mir-153-1, hsa-mir-153-2, hsa-mir-16-1, hsa-mir-16-2, hsa-mir-181a-1, hsa-mir-181a-2,
hsa-mir-181b-1, hsa-mir-181b-2, hsa-mir-194-1, hsa-mir-194-2, hsa-mir-196a-1, hsa-mir-196a-2, hsa-mir-199a-1, hsa-mir-199a-2, hsa-mir-199b, hsa-mir-19b-1, hsa-mir-19b-2, hsa-mir-21, hsa-mir-214, hsa-mir-218-1, hsa-mir-218-2, hsa-mir-24-1, hsa-mir-24-2, hsa-mir-26a-1, hsa-mir-26a-2, hsa-mir-27a, hsa-mir-29b-1, hsa-mir-29b-2, hsa-mir-30c-1, hsa-mir-30c-2, hsa-mir-3130-1,
hsa-mir-3130-2, hsa-mir-3179-1, hsa-mir-3179-2, hsa-mir-3179-3, hsa-mir-320b-1, hsa-mir-320b-2, hsa-mir-320c-1, hsa-mir-320c-2, hsa-mir-320d-1, hsa-mir-320d-2, hsa-mir-329-1, hsa-mir-329-2, hsa-mir-376a-1, hsa-mir-376a-2, hsa-mir-378d-1, hsa-mir-378d-2, hsa-mir-450a-1, hsa-mir-450a-2, hsa-mir-509-1, hsa-mir-509-2, hsa-mir-509-3, hsa-mir-512-1, hsa-mir-512-2, hsa-mir-513a-1, hsa-mir-513a-2,
hsa-mir-514a-1, hsa-mir-514a-2, hsa-mir-514a-3, hsa-mir-515-1, hsa-mir-515-2, hsa-mir-516a-1, hsa-mir-516a-2, hsa-mir-516b-1, hsa-mir-516b-2, hsa-mir-518a-1, hsa-mir-518a-2, hsa-mir-519a-1, hsa-mir-519a-2, hsa-mir-521-1, hsa-mir-521-2, hsa-mir-526a-1, hsa-mir-526a-2, hsa-mir-548a-1, hsa-mir-548a-2, hsa-mir-548a-3, hsa-mir-548d-1, hsa-mir-548d-2, hsa-mir-550a-1, hsa-mir-550a-2, hsa-mir-550a-3,
hsa-mir-550b-1, hsa-mir-550b-2, hsa-mir-7-1, hsa-mir-7-2, hsa-mir-7-3, hsa-mir-9-1, hsa-mir-9-2, hsa-mir-9-3, hsa-mir-92a-1, hsa-mir-92a-2, hsa-mir-941-1, hsa-mir-941-3, hsa-mir-941-4, hsa-mir-99a
